MP_DECREASED_SUSCEPTIBILITY_TO_INDUCED_CHOROIDAL_NEOVASCULARIZATION
Mus musculus, MSigDB 2026.2.Mm, Mammalian Phenotype Ontology

reduction or absence of growth of new, abnormal blood vessels that originate in the choroid through a break in the Bruch membrane into the sub-retinal pigment epithelium or subretinal space and may result in visual loss as a result of chemical or mechanical manipulation (e.g. laser-induced trauma)

Exact source: MP:0003434

Members (9):
- Icam1 (intercellular adhesion molecule 1)
- Il10 (interleukin 10)
- Adam15 (ADAM metallopeptidase domain 15)
- Nos2 (nitric oxide synthase 2, inducible)
- Itgb2 (integrin beta 2)
- Nos1 (nitric oxide synthase 1, neuronal)
- Plat (plasminogen activator, tissue)
- Plg (plasminogen)
- Plau (plasminogen activator, urokinase)
